extrinsic component of plasma membrane
Rattus norvegicus, Gene Ontology annotations

The component of a plasma membrane consisting of gene products and protein complexes that are loosely bound to one of its surfaces, but not integrated into the hydrophobic region.

Identifier: GO:0019897
Synonyms: extrinsic to plasma membrane; peripheral plasma membrane protein
Parent terms: is a extrinsic component of membrane; part of plasma membrane
Child terms with annotated genes: catenin complex (25); extrinsic component of external side of plasma membrane (2); extrinsic component of cytoplasmic side of plasma membrane (52); extrinsic component of synaptic membrane (41)
Aspect: cellular component
Evidence codes: IEA electronic annotation; ISO sequence orthology; TAS traceable author statement

Genes annotated directly (5):
- Jak2 (Janus kinase 2): is active in, IEA; ISO
- Nod2 (nucleotide-binding oligomerization domain containing 2): is active in, IEA; ISO
- Arap1 (ArfGAP with RhoGAP domain, ankyrin repeat and PH domain 1): located in, IEA; ISO
- Mycbpap (Mycbp associated protein): located in, TAS PMID:15607946
- Myd88 (MYD88, innate immune signal transduction adaptor): is active in, IEA; ISO

Further genes annotated to more specific terms (117):
Akap9 Ank2 Ap2b1 Ap2m1 Ap2s1 Apc Apc2 Apoe Arsa Atp2a2 C1qa C1qb C1qc Cabp1 Cdh1 Cdh10 Cdh11 Cdh12 Cdh13 Cdh15 Cdh17 Cdh18 Cdh2 Cdh20 Cdh22
Cdh24 Cdh6 Cdh7 Cdh8 Cdh9 Cnksr2 Cnr2 Crkl Ctbp1 Ctnna1 Ctnna2 Ctnnb1 Ctnnd1 Cyth1 Cyth2 Cyth3 Cyth4 Dchs1 Dgkb Dgki Dnajc6 Dtna ENSRNOG00000066938 Farp1 Fbxo2
Fgf22 Gna11 Gna12 Gna13 Gna14 Gna15 Gnai1 Gnai2 Gnai3 Gnal Gnao1 Gnaq Gnas Gnat1 Gnat2 Gnat3 Gnaz Gnb1 Gnb2 Gnb3 Gnb4 Gnb5 Gng10 Gng11 Gng12
Gng13 Gng14 Gng2 Gng3 Gng4 Gng5 Gng7 Gng8 Gngt1 Gngt2 Gpr88 Jak1 Jak3 Jup Magi2 Mcf2l Nbea Nptx2 Olfm1 Olfm2 Pde10a Phb1 Picalm Plekha4 Ppp1r9b
Rims1 Rnf10 Ryr1 Ryr2 Ryr3 Sarm1 Scrib Snap25 Snap91 Stxbp1 Stxbp5 Tenm2 Tgm3 Tiam1 Tirap Vinac1 Vwc2
